# transcription initiation at RNA polymerase III promoter

Organism: Bos taurus
Source: Gene Ontology annotations
Aspect: biological process
Evidence codes: IBA biological aspect of ancestor; IEA electronic annotation

A transcription initiation process that takes place at a RNA polymerase III gene promoter. Transfer RNAs (tRNA) genes, as well as some other non-coding RNAs, are transcribed by RNA polymerase III.

Genes annotated directly (5):
- CRCP (CGRP receptor component): involved in, IEA; IBA
- GTF3C1 (general transcription factor IIIC subunit 1): involved in, IEA; IBA
- GTF3C2 (general transcription factor IIIC subunit 2): involved in, IBA; IEA
- GTF3C3 (general transcription factor IIIC subunit 3): involved in, IBA; IEA
- POLR3H (RNA polymerase III subunit H): involved in, IBA

Genes annotated directly: involved in, IEA (14):
- GTF3C4 (general transcription factor IIIC subunit 4)
- GTF3C5 (general transcription factor IIIC subunit 5)
- GTF3C6 (general transcription factor IIIC subunit 6)
- LOC112441635 (DNA-directed RNA polymerase III subunit RPC9-like)
- POLR1C (RNA polymerase I and III subunit C)
- POLR2E (RNA polymerase II, I and III subunit E)
- POLR2H (RNA polymerase II, I and III subunit H)
- POLR2K (RNA polymerase II, I and III subunit K)
- POLR2L (RNA polymerase II, I and III subunit L)
- POLR3C (RNA polymerase III subunit C)
- POLR3D (RNA polymerase III subunit D)
- POLR3E (RNA polymerase III subunit E)
- POLR3F (RNA polymerase III subunit F)
- SNAPC5 (small nuclear RNA activating complex polypeptide 5)

Further genes annotated to more specific terms (1):
- BDP1 (B double prime 1, subunit of RNA polymerase III transcription initiation factor IIIB)

Identifier: GO:0006384
Synonyms: transcription initiation from Pol III promoter; transcription initiation from RNA polymerase III promoter
Parent terms: is a DNA-templated transcription initiation; part of transcription by RNA polymerase III
Child terms with annotated genes: RNA polymerase III preinitiation complex assembly (1)
